Organism: Homo sapiens
Source: Probes & Drugs

Targets (4):
- MEN1 (menin 1): biochemical pActivity 4.75
- SKA: biochemical pActivity 6.26
- KMT2A (lysine methyltransferase 2A): biochemical pActivity 4.75
- RORC (RAR related orphan receptor C): biochemical pActivity 5.7

Compound: PD227081
